Malva parviflora: curated Gene Ontology annotations
Source: UniProt-GOA
Evidence codes: IDA direct assay

defense response to fungus (biological process, GO:0050832)
- P83143 (Antifungal protein 2 large subunit): involved in, IDA PMID:11118343
- P83138 (Antifungal protein 4): involved in, IDA PMID:11302747
- P83139 (Antifungal protein 5): involved in, IDA PMID:11302747
- P83140 (Antifungal protein 1 small subunit): involved in, IDA PMID:11118343
- P83137 (Antifungal protein 3): involved in, IDA PMID:11302747
- P83142 (Antifungal protein 2 small subunit): involved in, IDA PMID:11118343
- P83141 (Antifungal protein 1 large subunit): involved in, IDA PMID:11118343

xenobiotic metabolic process (biological process, GO:0006805)
- P83143: involved in, IDA PMID:11118343
- P83138: involved in, IDA PMID:11302747
- P83139: involved in, IDA PMID:11302747
- P83140: involved in, IDA PMID:11118343
- P83137: involved in, IDA PMID:11302747
- P83142: involved in, IDA PMID:11118343
- P83141: involved in, IDA PMID:11118343
